microRNA set: establishment of vesicle localization (GO:0051650)
Species: Mus musculus
Database: miEAA, GO Annotations indirect mature

microRNAs (29):
- mmu-let-7b-5p
- mmu-miR-124-3p
- mmu-miR-149-5p
- mmu-miR-15a-5p
- mmu-miR-17-5p
- mmu-miR-1971
- mmu-miR-1981-5p
- mmu-miR-19b-3p
- mmu-miR-24-3p
- mmu-miR-27a-3p
- mmu-miR-3068-5p
- mmu-miR-3077-3p
- mmu-miR-3089-5p
- mmu-miR-3092-3p
- mmu-miR-3100-5p
- mmu-miR-3106-5p
- mmu-miR-3110-5p
- mmu-miR-324-3p
- mmu-miR-3475-3p
- mmu-miR-34b-5p
- mmu-miR-5114
- mmu-miR-5125
- mmu-miR-5133
- mmu-miR-541-5p
- mmu-miR-546
- mmu-miR-696
- mmu-miR-758-3p
- mmu-miR-7b-5p
- mmu-miR-9-5p
